ICAM1
Homo sapiens, miEAA, NPInter mature

microRNAs (17):
hsa-miR-141-3p, hsa-miR-198, hsa-miR-200a-3p, hsa-miR-221-3p, hsa-miR-297, hsa-miR-299-3p, hsa-miR-3150a-3p, hsa-miR-4289, hsa-miR-4292, hsa-miR-490-3p, hsa-miR-491-3p, hsa-miR-593-3p, hsa-miR-616-3p, hsa-miR-624-3p, hsa-miR-635, hsa-miR-92a-1-5p, hsa-miR-92a-2-5p
